microRNA set: startle response (GO:0001964)
Species: Rattus norvegicus
Database: miEAA, GO Annotations indirect mature

microRNAs (2):
rno-miR-132-3p, rno-miR-139-5p
